spermine transmembrane transport
Canis lupus familiaris, Gene Ontology annotations

The process in which spermine is transported across a membrane.

Identifier: GO:1903710
Parent terms: is a spermine transport; is a polyamine transmembrane transport
Aspect: biological process
Evidence codes: IEA electronic annotation

Genes annotated directly (1):
- ATP13A2 (ATPase cation transporting 13A2): involved in, IEA
